Disease: Pilomyxoid astrocytoma
Species: Homo sapiens
Database: DisGeNET, curated associations
UMLS: C1519086
Class: Neoplastic Process

Associated genes (7):
- BRAF (B-Raf proto-oncogene, serine/threonine kinase): score 0.33; ORPHANET; 3 papers
- KIAA1549 (KIAA1549): score 0.31; ORPHANET; 2 papers
- FGFR1 (fibroblast growth factor receptor 1): score 0.30; ORPHANET; 1 papers
- KRAS (KRas proto-oncogene, GTPase): score 0.30; ORPHANET; 4 papers
- NTRK2 (neurotrophic receptor tyrosine kinase 2): score 0.30; ORPHANET; 1 papers
- RAF1 (Raf-1 proto-oncogene, serine/threonine kinase): score 0.30; ORPHANET; 2 papers
- SRGAP3 (SLIT-ROBO Rho GTPase activating protein 3): score 0.30; ORPHANET; 2 papers
